Organism: Homo sapiens
Source: Enrichr library Rummagene signatures
Set type: gene sets mined from supplementary tables of open-access papers
Resource: https://rummagene.com/

Labelled up (49):
- ACVR1B (activin A receptor type 1B)
- AKT3 (AKT serine/threonine kinase 3)
- CAMK1 (calcium/calmodulin dependent protein kinase I)
- CAMK4 (calcium/calmodulin dependent protein kinase IV)
- CAMKK1 (calcium/calmodulin dependent protein kinase kinase 1)
- CDC42BPA (CDC42 binding protein kinase alpha)
- CDC42BPG (CDC42 binding protein kinase gamma)
- CDK10 (cyclin dependent kinase 10)
- CDK7 (cyclin dependent kinase 7)
- DGKZ (diacylglycerol kinase zeta)
- EPHA3 (EPH receptor A3)
- FLT1 (fms related receptor tyrosine kinase 1)
- GSK3B (glycogen synthase kinase 3 beta)
- HIPK3 (homeodomain interacting protein kinase 3)
- INPP4A (inositol polyphosphate-4-phosphatase type I A)
- INPP5J (inositol polyphosphate-5-phosphatase J)
- INPPL1 (inositol polyphosphate phosphatase like 1)
- KSR1 (kinase suppressor of ras 1)
- LMTK3 (lemur tail kinase 3)
- MAP3K1 (mitogen-activated protein kinase kinase kinase 1)
- MAPK11 (mitogen-activated protein kinase 11)
- MAPK3 (mitogen-activated protein kinase 3)
- NEK11 (NIMA related kinase 11)
- PBK (PDZ binding kinase)
- PLK1 (polo like kinase 1)
- PLK3 (polo like kinase 3)
- PPM1H (protein phosphatase, Mg2+/Mn2+ dependent 1H)
- PPP1R12A (protein phosphatase 1 regulatory subunit 12A)
- PPP1R3C (protein phosphatase 1 regulatory subunit 3C)
- PPP1R7 (protein phosphatase 1 regulatory subunit 7)
- PPP1R9B (protein phosphatase 1 regulatory subunit 9B)
- PPP6C (protein phosphatase 6 catalytic subunit)
- PPTC7 (protein phosphatase targeting COQ7)
- PRKX (protein kinase cAMP-dependent X-linked catalytic subunit)
- PRKY (protein kinase Y-linked (pseudogene))
- PTPA (protein phosphatase 2 phosphatase activator)
- PTPN18 (protein tyrosine phosphatase non-receptor type 18)
- PTPN3 (protein tyrosine phosphatase non-receptor type 3)
- PTPN4 (protein tyrosine phosphatase non-receptor type 4)
- PTPRF (protein tyrosine phosphatase receptor type F)
- PTPRN (protein tyrosine phosphatase receptor type N)
- PTPRU (protein tyrosine phosphatase receptor type U)
- RNGTT (RNA guanylyltransferase and 5'-phosphatase)
- RPS6KB1 (ribosomal protein S6 kinase B1)
- RPS6KC1 (ribosomal protein S6 kinase C1)
- TRIM24 (tripartite motif containing 24)
- TSSK3 (testis specific serine kinase 3)
- TSSK4 (testis specific serine kinase 4)
- TXK (TXK tyrosine kinase)

Set: PMC8068315-NIHMS1689264-supplement-3.xlsx-1 LowSel Up-Gene
Study: PMC8068315
